Gene list: Dendritic Cell Kidney Mouse
Species: Mus musculus
Database: Enrichr library CellMarker 2024
Set type: marker genes of a cell type
Resource: http://bio-bigdata.hrbmu.edu.cn/CellMarker/

Genes (11):
Cd14, Ly75, Itgax, Cx3cr1, Ccl17, Sirpa, Ptprc, Itgam, Pdcd1lg2, Cd207, Itgae
